Yaws
Homo sapiens, Enrichr library Rare Diseases AutoRIF ARCHS4 Predictions

Set type: genes associated with a disease
Resource: https://amp.pharm.mssm.edu/geneshot/

Genes (200):
A1CF, A2M, ABCA2, ABCB4, ABCC2, ABCG8, ACO2, ACOX2, ACSM5, ADH1A, ADH6, ADIPOR2, AFM, AGFG2, AGT, AGXT, AHSG, AKR1C4, ALB, ALDH4A1, AMBP, ANG, ANGPTL3, AOX1, APOA2,
APOA5, APOB, APOC1, APOC2, APOC3, APOC4-APOC2, APOH, APOM, ARG1, ASGR1, ASGR2, ASL, ATRN, BAAT, BCL2L2, BOK, C1orf115, C1R, C1RL, C1S, C2, C2orf72, C3, C3P1, C4A,
C4BPA, C4B_2, C5, C6, C8A, C8B, C9, CERS2, CFB, CFH, CFHR2, CFHR5, CFI, CHRD, CP, CPB2, CTSF, CYP2C8, CYP2C9, CYP2D6, CYP2E1, CYP4A11, DNAJB2, DPYS, EPHX1,
F11, F12, F13B, F2, F5, F7, F9, FGA, FGB, FGG, FGL1, FMO5, FTCD, G6PC1, GJB1, GLUD1, GLYCTK, GYS2, H6PD, HAO1, HGD, HGFAC, HLF, HNF4A, HP,
HPD, HPN, HPR, HPX, HSD17B6, HYAL1, IGFBP1, ILRUN, INHBC, ISY1-RAB43, ITIH1, ITIH2, ITIH3, ITIH4, KNG1, LDHD, MAOB, MAT1A, MBL2, MFN2, MINK1, MLXIPL, MOGS, MST1, MST1P2,
MTND4P20, MTSS2, MYRF, NFE2L1, NOMO1, NOMO2, NOP9, NR1H4, NR1I2, NUCB1, ORM1, ORM2, PAH, PC, PCK2, PCSK6, PCYT2, PLEKHM2, PLG, PON1, POR, PPP6R2, PROC, PRODH2, PROS1,
RARRES2, RP4-608O15.3, RP5-966M1.6, RRBP1, RUSF1, SAA4, SEC16B, SELENOP, SEMA4G, SEPHS2, SERPINA1, SERPINA11, SERPINA3, SERPINA4, SERPINA5, SERPINA7, SERPINC1, SERPIND1, SERPINF1, SERPINF2, SERPING1, SLC22A1, SLC22A7, SLC25A18, SLC25A47,
SLC2A2, SLC38A3, SLC39A14, SLC39A7, SLCO1B1, SMLR1, SNTB1, ST6GAL1, TAOK2, TDO2, TF, TFR2, TGOLN2, TJP2, TM9SF4, TMPRSS6, TMT1A, TPCN1, UGT1A4, UGT2B10, UGT2B4, UGT2B7, UPF1, UROC1, VTN
